Organism: Homo sapiens
Source: ChEA3 tissue library, hematopoietic
Content: genes co-expressed with the factor in samples of this tissue

Co-expressed genes (300):
IFNL1, RP11-19N8.3, RP11-27G13.5, SLC9B2, RP11-432M8.20, OR4A15, CLRN3, RP11-216M21.9, RP11-466J24.1, AKR1D1P1, RP11-432M8.9, ZNF101P1, VN2R9P, TFB2M, USP9YP13, CENPIP1, TRIM51HP, VN2R3P, RP4-633H17.2, RP4-630C24.1, OR5BC1P, RP11-432N13.2, RPL17P46, RPL12P35, NMRK2,
DBIL5P, RP4-545C24.5, MTND5P33, ACTR3BP5, MOB4, AK4P6, UBE2E2, CTNNA1P1, AC005255.5, AL590762.11, HMGN2P9, RPS12P28, BPTF, RP11-9G10.1, RP11-54O7.10, AC113618.2, MTND5P17, KMT2A, ZPR1P1, RP11-344G13.2, HMGN1P17, RPL7P31, FKBP6, ADH5P3, FICD,
HMGN2P32, TCP10L3, AC007395.4, RP11-320A16.1, TMEM60, RP11-959F10.5, SPAG11A, AC010731.6, AC005488.11, RP11-552O4.2, EFCAB8, RSL24D1P1, DASS-23B5.1, BCAT1, BRD7P2, BCKDHA, RBM14-RBM4, RP4-614C10.3, TUBG1P, RP1-164F3.8, ALG14, RP11-203I2.2, HIRIP3, RP11-124G5.2, KIN,
CCT7P2, NAGA, FAM25G, DPRXP5, HMGB1P31, HMGB3P2, SNRPCP2, FADS2B, RPA2, ZNF490, FAM25EP, CEP295NL, RP11-763B22.11, CERT1, MTND5P8, SETP14, TCP10L, AC018804.6, RP11-51L5.2, CTB-60B18.22, EXOC7P1, HMGB1P22, RP4-597J3.1, SHLD2P2, DCAF13,
IGLV3-4, RP11-727A23.8, ELK2AP, PSPH, AC004870.5, PCMTD1P1, HNRNPABP1, CNOT7P2, HNRNPUP1, RP11-677O4.4, RNF34, MAPKAPK5P1, CTC1, IGLCOR22-2, RP11-702C7.2, AC114812.9, CFAP157, HINT3, KRT18P25, SNX18P14, COX7A2P2, ZNF594, OR4F16, OR4F29, PCMTD1,
AMOTL1, ACTR3BP3, RAC1P9, MEIOSIN, KCNK16, OPN1MW3, HCFC1R1, CYP2G2P, HES7, CTD-2158P22.1, RP11-451H23.2, RPL12P34, ASS1P5, RD3, SETSIP, TTC33, HMGN1P14, HMSD, DUX4L45, RP11-154D6.2, AC064850.4, RP11-707M1.1, IFNL4, RPL12P23, TUBA3C,
EPM2A, DSC1, CTC-425K20.1, SLC25A48, MAPKAPK5, DMAC2L, CTD-2510F5.6, RP11-573M3.3, AC024067.1, ZNF280A, SNRPGP2, RP4-799P18.5, CEACAM18, ALOX12P1, OR51A5P, CELF4, RP11-500M8.6, NACAP2, EEF1GP2, LRIF1, OXGR1, SLC30A10, PPM1N, ZSWIM2, AC073150.6,
RP11-367E12.4, ROPN1B, FAM110D, MTHFD2P1, ARL6IP1P2, EMX2, FGF8, KIF17, RP11-81A1.3, GCM1, RPS3AP46, GPR85, EFR3B, PGLYRP2, CX3CL1, CELF5, FOXP2, RP11-149P14.1, RP11-748H22.1, NOVA1, TSPAN10, RPS2P48, NPM1P30, CHD4, TAGLN2P1,
TFAP2C, GBP1P1, SDC3, PRAMEF27, NPB, CHST5, FOXB1, ZNF75A, RP11-758H6.1, RP1-72A23.3, TFAP4, HMGB4, RP11-44I10.5, BRD9P1, RNASEH1P1, ZNF679, RHOBTB2, ANKS4B, LLNLF-187D8.1, PPIL6, HSPA8P16, CTB-54O9.9, UBTFL11, TMEM107, RP4-657M3.2,
SNRPFP3, UBTFL9, TRPV6, CTC-534B23.1, OFD1P2Y, FSCB, NEFHP1, IGKV2D-23, ZNF66, RP11-533K9.3, AC092170.1, GRPEL2P1, LMO3, TRIM72, GFY, SCRG1, CTD-2197M16.1, CXorf66, CALCRL, AF146191.8, SQSTM1P1, GDAP2, PCNX2, CTD-2062F14.2, CAPZA2,
JAK2, ANKRD62, PPIAL4G, FAM27D1, CHRNA9, RP3-403A15.1, LYRM1, KRT24, POU2F3, TMEM38A, PPIAP21, GSTA12P, PCSK6, ARHGAP44, ZNF426, AP000457.2, OR9P1P, GRAMD4P5, BCDIN3D, HMGB3P4, SAMD15, TIMM50, ENPP1, GRM2, RP1-169I5.4,
RGS9, EFNA5, C14orf93, RP11-824M15.3, PES1P1, CACNA1A, RP13-582O9.6, MROH3P, SFTPC, PRAMEF9, HSPE1-MOB4, ZNF483, DPP6, PGBD4, RPL31P3, RP11-354K4.1, LA16C-60G3.7, RP11-331H2.4, AC004022.7, EIF2S1, CYP4F8, SHE, GRM3, KLF14, PRAMEF26

Transcription factor: PAX6 (paired box 6)
